Transcription factor: BACH2 (BACH transcriptional regulator 2)
Species: Homo sapiens
Database: ChEA3 tissue library, muscle
Content: genes co-expressed with the factor in samples of this tissue

Co-expressed genes (300):
CHD7, FILIP1, ZNF532, STOX2, ACVR2B, DUSP16, MRTFB, CCDC150P1, LMTK2, KAT6A, ZNF154, TNIK, ZFPM2, NEO1, TTBK2, ZNF462, MPPED2, ZKSCAN2, KDM3B, LCOR, GARNL3, PROX1, CPEB4, MED13L, DMD,
EPB41L4A, PRDM2, DNMT3A, ESRRG, SOX6, TTN, FZD3, EP300, SFMBT2, HMBOX1, POU2F1, ELF2, MARCHF6, GREB1, AKAP6, EPC1, STRBP, CLASP1, TNRC6C, MED28, EPB41L5, GATAD2B, TUT4, QKI, DYRK2,
HELZ, KIAA1671, ZC3H6, ARID2, ATXN1, ARID1B, GARRE1, DYRK1A, ATE1, SYT2, KAT6B, FAM193A, PCM1, PPP1R9A, RNF115, BPTF, DICER1, ATF7IP, PPM1L, BRD10, LRCH3, GPATCH2L, XPO4, HECTD4, SSH2,
SLC16A10, NAA25, RUNX1T1, AC013461.1, PLEKHG3, USP28, ARIH1, TIAM2, SSBP2, RMND5A, LRIG2, CTNNA3, UBN2, KANSL1, SETBP1, KIAA1958, GREB1L, SNX27, SVIL, RALGAPA2, RCL1, RAPGEF2, DDI2, RALGAPA1, CECR2,
CELF1, KIF21A, NCOA2, FOXN3, KIAA0232, SETD2, PHACTR4, KIF1B, LIFR, GAB1, INSR, GANC, PDE4DIP, MYO18B, AMOTL1, HDIP1, COLGALT2, MITF, EMSY, RREB1, KALRN, MTPAP, RASGRP3, SENP7, HOMER1,
GAN, ZDBF2, ZNF641, METTL16, ZXDC, ZNF33A, NHLRC2, USP31, BAZ2B, EPB41, INO80D, PBX1, CH17-472G23.4, TNRC6B, ST3GAL2, HIPK3, AFF1, TULP4, NUDT3, NEB, YPEL2, ARK2N, MAPKAPK5, SP4, KMT2C,
ZBTB34, PARD3, RBM12B, PEX1, XPNPEP3, NCOR1, POGZ, PKD2L2, PARGP1, USF3, MGA, EGF, MDM4, ZNF552, PPARGC1B, LIG3, PRKAA2, HERC1, AFF3, FHIP1A, ARID1A, FANCC, KLHL24, PLCL2, RP11-213G2.3,
ZNF91, SPEN, RP3-449O17.1, MAP3K1, EIF4ENIF1, DENND5B, ATAD2B, BMPR1A, B3GALT1, RALGPS1, HDAC9, RICTOR, AGO4, SRSF12, MLLT10, CMYA5, ZNF814, SLCO5A1, YAF2, TNKS2, LNX2, USP47, ZNF704, TET2, SEMA6A,
CDIN1, USP24, RAB21, SLC3A1, RFX3, E2F8, MAP4, MAML3, CREBBP, NIPBL, ERBB4, LRRTM3, RRN3P3, ANO5, LRRC37B, PIAS1, BCL7A, DOC2B, MBTD1, ZNF652, SPATA31G1, MARK1, NBEA, KCNN2, RNPC3,
HOMER2, PIAS2, ADAM20, RFX7, KIAA1217, RP11-33B1.1, LNPEP, GUCY1A2, NSD1, MED13, PLEKHM3, SYNE2, LRRC37A2, ABHD18, ANK2, SPPL2A, WDR33, HIVEP2, CBFA2T2, MAST4, RP11-18B3.2, UHRF2P1, RP11-1023L17.1, ASH1L, PATJ,
ZBTB44, DPF3, INSL6, SLC25A45, RPRD2, SUZ12P1, VEZT, USP54, AC006978.6, PDLIM5, SUGT1, DIS3L2, PYGO1, TP63, NEDD4L, TSPYL6, GTF2IP12, TAF1, BTG1P1, RIC8B, AKAP9, BRWD1, RSKR, ABLIM1, MYLIP,
HNRNPA1P76, ZNF507, MLIP, OTUD7B, CEP350, ZBTB10, TRIB1, ABCA5, RORA, CHD2, ARHGAP28, AKAP5, ELMO1, JARID2, ZNF431, AGO2, HUWE1, ABCB4, UBR3, AMY2B, UBR4, TFDP2, UBE3A, RIC3, ZNF608
